# Flurazepam

Organism: Homo sapiens
Source: Harmonizome dataset HMDB Metabolites of Enzymes
Set type: metabolite
Association: protein-metabolite associations by manual literature curation
Measurement: association by literature curation

Genes (23):
ABCB1, CYP2A6, CYP2E1, CYP3A4, GABRA1, GABRA2, GABRA3, GABRA4, GABRA5, GABRA6, GABRB1, GABRB2, GABRB3, GABRD, GABRE, GABRG1, GABRG2, GABRG3, GABRP, GABRQ, GABRR1, GABRR2, GABRR3

Link: http://www.hmdb.ca/metabolites/HMDB14828
